GO term: MADS box domain binding
Species: Sus scrofa
Database: Gene Ontology annotations
Description: Binding to a MADS box domain, a protein domain that encodes the DNA-binding MADS domain. The MADS domain binds to DNA sequences of high similarity to the motif CC[A/T]6GG termed the CArG-box. MADS-domain proteins are generally transcription factors. The length of the MADS-box is in the range of 168 to 180 base pairs.
Identifier: GO:0097162
Parent terms: is a protein domain specific binding
Aspect: molecular function
Evidence codes: IEA electronic annotation

Genes annotated directly (1):
- NKX3-1 (NK3 homeobox 1): enables, IEA
